Gene set: Increased Stomach Mucosa Thickness MP:0005211
Species: Mus musculus
Database: Enrichr library MGI Mammalian Phenotype Level 4 2024
Set type: genes associated with a phenotype
Resource: http://www.informatics.jax.org/

Genes (9):
Tff1, Keap1, Kcnq1, Runx3, Hrh2, Foxl1, Ocln, Atp4b, Neurog3
